GO term: cargo receptor activity
Species: Rattus norvegicus
Database: Gene Ontology annotations
Description: Binding specifically to a substance (cargo) to deliver it to a transport vesicle. Cargo receptors span membranes (for instance the plasma membrane or the endoplasmic reticulum membrane), binding simultaneously to cargo molecules and coat adaptors, to efficiently recruit the cargo molecules to nascent vesicles.
Identifier: GO:0038024
Parent terms: is a molecular_function
Child terms with annotated genes: asialoglycoprotein receptor activity (1); transferrin receptor activity (2); scavenger receptor activity (29); alpha-2 macroglobulin receptor activity (1); apolipoprotein receptor activity (2); lipoprotein particle receptor activity (17); folic acid receptor activity (2); ferritin receptor activity (2); COPII receptor activity (2)
Aspect: molecular function
Evidence codes: IBA biological aspect of ancestor; IDA direct assay; IEA electronic annotation; IMP mutant phenotype; ISO sequence orthology; ISS sequence or structural similarity

Genes annotated directly (12):
- Sorl1 (sortilin related receptor 1): enables, ISS (has input UniProtKB:O75462); IEA; ISO
- Fpr2 (formyl peptide receptor 2): enables, IMP (occurs in microglial cell; has input UniProtKB:P05067-PRO_0000000092; occurs in astrocyte; has input UniProtKB:P05067-PRO_0000000092) PMID:18723082
- Amn (amnion associated transmembrane protein): enables, IBA; IEA; ISO
- Itgam (integrin subunit alpha M): contributes to, ISO | enables, ISO
- Cubn (cubilin): enables, IMP PMID:14576052; ISO
- Stbd1 (starch binding domain 1): enables, IBA; IEA; ISO
- Lrp1 (LDL receptor related protein 1): enables, IBA; ISO
- Dab2 (DAB adaptor protein 2): enables, IBA; IEA; ISO
- Marco (macrophage receptor with collagenous structure): enables, IMP (occurs in astrocyte; occurs in brain; has input App; part of amyloid-beta clearance) PMID:15987691
- Itgb2 (integrin subunit beta 2): contributes to, ISO
- Lrp2 (LDL receptor related protein 2): enables, IDA (has input App; occurs in choroid plexus epithelial cell; has start location cerebrospinal fluid; has end location blood serum; has input Alb) PMID:16306401; IEA; ISO
- Insr (insulin receptor): enables, IMP (has target end location cerebral cortex neuron; part of amyloid-beta clearance; has target start location extracellular region; has input ComplexPortal:CPX-1183; has target end location hippocampal neuron) PMID:19406747

Genes annotated directly: enables, IBA (5):
- Cnih2 (cornichon family AMPA receptor auxiliary protein 2)
- Cnih3 (cornichon family AMPA receptor auxiliary protein 3)
- Cnih4 (cornichon family member 4)
- Ilrun (inflammation and lipid regulator with UBA-like and NBR1-like domains)
- Nbr1 (NBR1, autophagy cargo receptor)

Genes annotated directly: enables, ISO (17):
Cd320, Cd36, Cd36l1, Cd44, Hmmr, Lman1, LOC134486712, Mia2, Mia3, Msr1, Scarb2, Sdc1, Sort1, Stab2, Surf4, Tm9sf4, Vldlr

Genes annotated directly: enables, IEA; ISO (4):
- Igf2r (insulin-like growth factor 2 receptor)
- Mrc1 (mannose receptor, C type 1)
- M6pr (mannose-6-phosphate receptor, cation dependent)
- Lyve1 (lymphatic vessel endothelial hyaluronan receptor 1)

Further genes annotated to more specific terms (41):
Abca1, Abca7, Ackr3, Ackr4, Apobr, Asgr1, Atp5f1b, Cd163, Cd6, Colec12, Cxcl16, Dmbt1, Dmbt1l1, Endou, Enpp1, Enpp2, Folr1, Folr2, Ildr1, Ldlr, Lrp10, Lrp1b, Lrp6, Lrp8, Megf10,
Megf6, Olr1, Prg4, Scara5, Scarb1, Scarf1, Scarf2, Scart1, Ssc4d, Ssc5d, Stab1, Tex261, Tfr2, Tfrc, Timd2, Vtn
